Organism: Canis lupus familiaris
Source: Gene Ontology annotations
Aspect: biological process
Evidence codes: IBA biological aspect of ancestor; IEA electronic annotation

Genes annotated directly (5):
- A0A8I3Q0E9: involved in, IBA; IEA
- CD200 (CD200 molecule): involved in, IBA; IEA
- NR1D1 (nuclear receptor subfamily 1 group D member 1): involved in, IEA
- TNFRSF1B (TNF receptor superfamily member 1B): involved in, IBA; IEA
- TREM2 (triggering receptor expressed on myeloid cells 2): involved in, IEA

Further genes annotated to more specific terms (3):
- CST7 (cystatin F)
- SYT11 (synaptotagmin 11)
- TAFA3 (TAFA chemokine like family member 3)

GO term: negative regulation of neuroinflammatory response
Any process that stops, prevents or reduces the frequency, rate or extent of neuroinflammatory response.
Identifier: GO:0150079
Parent terms: is a negative regulation of inflammatory response; is a regulation of neuroinflammatory response
Regulates: negatively regulates neuroinflammatory response
Child terms with annotated genes: negative regulation of astrocyte activation (1); negative regulation of microglial cell activation (4)
